Transcription factor: Gabpa (GA repeat binding protein, alpha)
Species: Mus musculus
Database: TransmiR v3, ChIP-seq

Level 1: binding at a predicted promoter (63):
mmu-mir-5136, mmu-mir-7687, mmu-mir-5627, mmu-mir-3062, mmu-mir-101c, mmu-mir-23a, mmu-mir-7658, mmu-mir-24-2, mmu-mir-7023, mmu-mir-6912, mmu-mir-7065, mmu-mir-132, mmu-mir-7004, mmu-mir-1945, mmu-mir-5119, mmu-mir-7053, mmu-mir-1970c, mmu-mir-7031, mmu-mir-212, mmu-mir-93, mmu-mir-1946b, mmu-mir-5113, mmu-mir-3064, mmu-mir-1191a, mmu-mir-27a,
mmu-mir-7051, mmu-mir-3083b, mmu-mir-702, mmu-mir-3097, mmu-mir-219a-1, mmu-mir-6236, mmu-mir-21a, mmu-mir-8111, mmu-mir-3063, mmu-mir-191, mmu-mir-7073, mmu-mir-486a, mmu-mir-7685, mmu-mir-1291, mmu-mir-28a, mmu-mir-130c, mmu-mir-6926, mmu-mir-3074-2, mmu-mir-30e, mmu-mir-187, mmu-mir-7021, mmu-mir-5620, mmu-mir-713, mmu-mir-425, mmu-mir-30c-1,
mmu-mir-497b, mmu-mir-350, mmu-mir-126a, mmu-mir-695, mmu-mir-7045, mmu-mir-12187, mmu-mir-12197, mmu-mir-25, mmu-mir-7673, mmu-mir-484, mmu-mir-7085, mmu-mir-12206, mmu-mir-106b

Level 2: binding at a promoter supported by high-throughput data (148):
- mmu-mir-320
- mmu-mir-6931
- mmu-mir-1964
- mmu-mir-6994
- mmu-mir-664
- mmu-mir-719
- mmu-mir-698
- mmu-mir-3112
- mmu-mir-6541
- mmu-mir-3082
- mmu-mir-7668
- mmu-mir-6345
- mmu-mir-3066
- mmu-mir-6407
- mmu-mir-149
- mmu-mir-7647
- mmu-mir-7672
- mmu-mir-6952
- mmu-mir-6936
- mmu-mir-7008
- mmu-mir-3069
- mmu-mir-5625
- mmu-mir-7068
- mmu-mir-7046
- mmu-mir-8097
- mmu-mir-6998
- mmu-mir-103-2
- mmu-mir-7022
- mmu-mir-7682
- mmu-mir-707
- mmu-mir-3960
- mmu-mir-7670
- mmu-mir-6928
- mmu-mir-6971
- mmu-mir-7029
- mmu-mir-1929
- mmu-mir-7075
- mmu-mir-6967-2
- mmu-mir-6359
- mmu-mir-3473d
- mmu-mir-6929
- mmu-mir-6902
- mmu-mir-8118
- mmu-mir-6942
- mmu-mir-7002
- mmu-mir-1958
- mmu-mir-3473g
- mmu-mir-7237
- mmu-mir-7059
- mmu-mir-6913
- mmu-mir-1198
- mmu-mir-6956
- mmu-mir-6933
- mmu-mir-6975
- mmu-mir-103-1
- mmu-mir-1950
- mmu-mir-7054
- mmu-mir-7669
- mmu-mir-361
- mmu-mir-7037
- mmu-mir-3620
- mmu-mir-6967-1
- mmu-mir-7069
- mmu-mir-686
- mmu-mir-7646
- mmu-mir-697
- mmu-mir-3473a
- mmu-mir-6987
- mmu-mir-877
- mmu-mir-761
- mmu-mir-1934
- mmu-mir-7219
- mmu-mir-6910
- mmu-mir-7064
- mmu-mir-7024
- mmu-mir-3103
- mmu-mir-7084
- mmu-mir-706
- mmu-mir-6984
- mmu-mir-219b
- mmu-mir-3473e
- mmu-mir-1894
- mmu-mir-6988
- mmu-mir-207
- mmu-mir-6516
- mmu-mir-7015
- mmu-mir-5622
- mmu-mir-219c
- mmu-mir-128-1
- mmu-mir-22
- mmu-mir-6955
- mmu-mir-7067
- mmu-mir-7052
- mmu-mir-7674
- mmu-mir-3091
- mmu-mir-1839
- mmu-mir-9768
- mmu-mir-6537
- mmu-mir-140
- mmu-mir-8092
- mmu-mir-3057
- mmu-mir-7036a
- mmu-mir-7079
- mmu-mir-2861
- mmu-mir-693
- mmu-mir-6948
- mmu-mir-423
- mmu-mir-1930
- mmu-mir-6947
- mmu-mir-709
- mmu-mir-6992
- mmu-mir-8094
- mmu-mir-7070
- mmu-mir-3068
- mmu-mir-692-1
- mmu-mir-6905
- mmu-mir-7648
- mmu-mir-6979
- mmu-mir-186
- mmu-mir-1951
- mmu-mir-1968
- mmu-mir-8098
- mmu-mir-3084-2
- mmu-mir-687
- mmu-mir-3094
- mmu-mir-5121
- mmu-mir-7081
- mmu-mir-7026
- mmu-mir-7235
- mmu-mir-3101
- mmu-mir-7652
- mmu-mir-6970
- mmu-mir-6943
- mmu-mir-7042
- mmu-mir-7675
- mmu-mir-8103
- mmu-mir-671
- mmu-mir-3569
- mmu-mir-7060
- mmu-mir-7663
- mmu-mir-1896
- mmu-mir-598
- mmu-mir-7027
- mmu-mir-3098
- mmu-mir-6898
- mmu-mir-677
- mmu-mir-6946
- mmu-mir-6897
